Organism: Homo sapiens
Source: Harmonizome dataset PFOCR Pathway Figure Associations 2023
Set type: pathway

Genes (8):
ACLY CS DLD DLST FH OGDH PC SDHA

Gene set: PMC2393790__F3
Citrate cycle genes are up-regulated in the brains of nurse bees (Pathway Figure Optical Character Recognition, )
Study: PMC2393790
Link: https://pfocr.wikipathways.org/figures/PMC2393790__F3.html
